pyridoxal phosphate metabolic process (GO:0042822)
Mus musculus, miEAA, GO Annotations indirect mature

microRNAs (1):
- mmu-miR-122-5p
